Cell type: Highly differentiated effector CD8 + T cell, Muscle
Species: Homo sapiens
Database: CellMarker 2.0
Papers: Highly differentiated cytotoxic T cells in inclusion body myositis. Brain : a journal of neurology 2019 (PMID 31326977)
Tissue: Muscle
Condition: normal

Marker genes (3):
- B3GAT1 (beta-1,3-glucuronyltransferase 1): reported as CD57; experiment (PMID 31326977)
- CD244 (CD244 molecule): experiment (PMID 31326977)
- KLRG1 (killer cell lectin like receptor G1): experiment (PMID 31326977)
